pectic matrix
Homo sapiens, Harmonizome dataset COMPARTMENTS Text-mining Protein Localization Evidence Scores

The gel-like pectin matrix consists of the interlinked acidic and neutral pectin networks that are further cross-linked by calcium bridges. Pectins consist largely of long chains of mostly galacturonic acid units (typically 1,4 linkages and sometimes methyl esters). Three major pectic polysaccharides (homogalacturonan, rhamnogalacturonan I and rhamnogalacturonan II) are thought to occur in all primary cell walls. (Gene Ontology, GO_0048217)

Set type: cellular component
Association: protein-cellular component associations from automated text-mining of biomedical literature
Measurement: association by text-mining

Genes (3):
ARAF, AGPS, IRF6
